Set: SK-MEL-3
Species: Homo sapiens
Database: Harmonizome dataset COSMIC Cell Line Gene CNV Profiles
Set type: cell line
Association: gene-cell line associations by copy number variation of gene across cell lines
Measurement: copy number variation by microarray

Low copy number (135):
- MIR506 (microRNA 506)
- SNORD61 (small nucleolar RNA, C/D box 61)
- GPR101 (G protein-coupled receptor 101)
- FMR1 (fragile X messenger ribonucleoprotein 1)
- FMR1-AS1 (FMR1 antisense RNA 1)
- FGF13 (fibroblast growth factor 13)
- MIR507 (microRNA 507)
- MIR508 (microRNA 508)
- FMR1NB (FMR1 neighbor)
- RBMX (RNA binding motif protein X-linked)
- F9 (coagulation factor IX)
- LOC389895
- SRD5A1P1 (steroid 5 alpha-reductase 1 pseudogene 1)
- MIR890 (microRNA 890)
- MIR320D2 (microRNA 320d-2)
- MIR891B (microRNA 891b)
- LINC00632 (long independently transcribed non-coding RNA 632)
- SLITRK2 (SLIT and NTRK like family member 2)
- FGF13-AS1 (FGF13 antisense RNA 1)
- MIR510 (microRNA 510)
- MIR504 (microRNA 504)
- CDR1 (cerebellar degeneration related 1)
- CXorf51B (chromosome X open reading frame 51B)
- CXorf51A (chromosome X open reading frame 51A)
- MIR888 (microRNA 888)
- CXorf66 (chromosome X open reading frame 66)
- ATP11C (ATPase phospholipid transporting 11C (ATP11C blood group))
- LDOC1 (LDOC1 regulator of NFKB signaling)
- SOX3 (SRY-box transcription factor 3)
- MIR892A (microRNA 892a)
- SPANXN1 (SPANX family member N1)
- MIR514A1 (microRNA 514a-1)
- MIR892B (microRNA 892b)
- MIR505 (microRNA 505)
- MIR509-1 (microRNA 509-1)
- MIR514B (microRNA 514b)
- MIR891A (microRNA 891a)
- MIR514A2 (microRNA 514a-2)
- ZIC3 (Zic family zinc finger 3)
- SPANXN4 (SPANX family member N4)
- SPANXN3 (SPANX family member N3)
- SLITRK4 (SLIT and NTRK like family member 4)
- MAGEC2 (MAGE family member C2)
- MAGEC1 (MAGE family member C1)
- MAGEC3 (MAGE family member C3)
- SPANXN2 (SPANX family member N2)
- UBE2NL (ubiquitin conjugating enzyme E2 N like (gene/pseudogene))
- MIR4536-1 (microRNA 4536-1)
- MTRNR2L10 (MT-RNR2 like 10 (pseudogene))
- APEX2 (apurinic/apyrimidinic endodeoxyribonuclease 2)
- USP51 (ubiquitin specific peptidase 51)
- UBQLN2 (ubiquilin 2)
- SPANXC (SPANX family member C)
- SH3BGRL (SH3 domain binding glutamate rich protein like)
- PAGE3 (PAGE family member 3)
- SPANXA2 (SPANX family member A2)
- KLF8 (KLF transcription factor 8)
- ALAS2 (5'-aminolevulinate synthase 2)
- PAGE5 (PAGE family member 5)
- MAGEH1 (MAGE family member H1)
- PAGE2 (PAGE family member 2)
- PFKFB1 (6-phosphofructo-2-kinase/fructose-2,6-biphosphatase 1)
- VCF2 (VCP nuclear cofactor family member 2)
- UQCRBP1 (ubiquinol-cytochrome c reductase binding protein pseudogene 1)
- TRO (trophinin)
- PAGE2B (PAGE family member 2B)
- SPANXA2-OT1 (SPANXA2 overlapping transcript 1)
- FOXR2 (forkhead box R2)
- WIPI1 (WD repeat domain, phosphoinositide interacting 1)
- AMZ2 (archaelysin family metallopeptidase 2)
- ARSG (arylsulfatase G)
- PRKAR1A (protein kinase cAMP-dependent type I regulatory subunit alpha)
- SLC16A6 (solute carrier family 16 member 6)
- FAM20A (FAM20A golgi associated secretory pathway pseudokinase)
- LINC00674 (long independently transcribed non-coding RNA 674)
- MIR635 (microRNA 635)
- LOC440461
- ZNF568 (zinc finger protein 568)
- ZNF420 (zinc finger protein 420)
- ZNF585B (zinc finger protein 585B)
- ZNF829 (zinc finger protein 829)
- ZNF585A (zinc finger protein 585A)
- ZNF345 (zinc finger protein 345)
- MCF2 (MCF.2 cell line derived transforming sequence)
- UGT2B28 (UDP glucuronosyltransferase family 2 member B28)
- ZXDB (zinc finger X-linked duplicated B)
- ZXDA (zinc finger X-linked duplicated A)
- XRCC6P5 (X-ray repair cross complementing 6 pseudogene 5)
- FAAH2 (fatty acid amide hydrolase 2)
- GNL3L (G protein nucleolar 3 like)
- HSD17B10 (hydroxysteroid 17-beta dehydrogenase 10)
- RIBC1 (RIB43A domain with coiled-coils 1)
- MIRLET7F2 (microRNA let-7f-2)
- MIR98 (microRNA 98)
- SMC1A (structural maintenance of chromosomes 1A)
- MAGED2 (MAGE family member D2)
- ITIH6 (inter-alpha-trypsin inhibitor heavy chain family member 6)
- RRAGB (Ras related GTP binding B)
- SNORA11 (small nucleolar RNA, H/ACA box 11)
- SPIN2B (spindlin family member 2B)
- GPR173 (G protein-coupled receptor 173)
- SPIN2A (spindlin family member 2A)
- TGIF2LX (TGFB induced factor homeobox 2 like X-linked)
- TSPYL2 (TSPY like 2)
- XAGE3 (X antigen family member 3)
- TSR2 (TSR2 ribosome maturation factor)
- XAGE2 (X antigen family member 2)
- SSX7 (SSX family member 7)
- FGD1 (FYVE, RhoGEF and PH domain containing 1)
- SSX8P (SSX family member 8, pseudogene)
- XAGE1B (X antigen family member 1B)
- FAM156B (family with sequence similarity 156 member B)
- SPIN4 (spindlin family member 4)
- HUWE1 (HECT, UBA and WWE domain containing E3 ubiquitin protein ligase 1)
- SPANXN5 (SPANX family member N5)
- MIR4770 (microRNA 4770)
- SSX2B (SSX family member 2B)
- XAGE5 (X antigen family member 5)
- SSX2 (SSX family member 2)
- FAM156A (family with sequence similarity 156 member A)
- CPXCR1 (CPX chromosome region candidate 1)
- SPIN3 (spindlin family member 3)
- KDM5C (lysine demethylase 5C)
- IQSEC2 (IQ motif and Sec7 domain ArfGEF 2)
- VCX3A (variable charge X-linked 3A)
- MAGED4 (MAGE family member D4)
- SNORA11D (small nucleolar RNA, H/ACA box 11D)
- NLGN4X (neuroligin 4 X-linked)
- FAM120C (family with sequence similarity 120 member C)
- WNK3 (WNK lysine deficient protein kinase 3)
- PHF8 (PHD finger protein 8)
- ZNF705A (zinc finger protein 705A)
- FAM66A (family with sequence similarity 66 member A)
- LOC649352 (ubiquitin carboxyl-terminal hydrolase 17-like protein 2-like)
- HCG4B (HLA complex group 4B)
